Therapeutic Target Database, successful target

Drugs by highest clinical status
Approved: Quinethazone (inhibitor); Sulfamylon (inhibitor); Salicyclic acid (inhibitor)
Phase 3: Phentermine+topiramate (inhibitor); PARABEN (inhibitor); Curcumin (inhibitor)
Phase 2/3: PHENOL (inhibitor)
Phase 2: Coumate (inhibitor)
Phase 1: SULFAMIDE (inhibitor)
Patented: PMID30074415-Compound-21 (inhibitor); Imatinib and nilotinib derivative 2 (inhibitor); PMID30074415-Compound-19 (inhibitor); PMID30074415-Compound-20 (inhibitor); Imatinib and nilotinib derivative 1 (inhibitor); FERULIC ACID (inhibitor)
Withdrawn from market: CLIOQUINOL (inhibitor)
Terminated: SPERMINE (inhibitor)
Investigative: 2,5-difluorophenol (inhibitor); 4-amino-3-fluoro-5-iodobenzenesulfonamide (inhibitor); 4-amino-3,5-dibromobenzenesulfonamide (inhibitor); 3,5-difluorophenol (inhibitor); Sodium maleate (inhibitor); 4-Thiocyanato-benzenesulfonamide (inhibitor); 4-Nitro-benzenesulfonamide (inhibitor); 4-AMINOPHENOL (inhibitor); 3-Nitro-benzenesulfonamide (inhibitor); P-tolylboronic acid (inhibitor); Phenylarsonic acid (inhibitor); PRONTOCIL (inhibitor); 4-(2-Pyridin-4-ylacetamido)benzenesulfonamide (inhibitor); 4-[2-(2-Thienyl)acetamidoethyl]benzenesulfonamide (inhibitor); 4-butylphenylboronic acid (inhibitor); 4-(2-Phenylacetamidomethyl)benzenesulfonamide (inhibitor); 2-amino-2,3-dihydro-1H-indene-5-sulfonamide (inhibitor); 3-(4-sulfamoylphenyl)propanoic acid (inhibitor); 4-(2-Phenylacetamidoethyl)benzenesulfonamide (inhibitor); 2-acetamido-2,3-dihydro-1H-indene-5-sulfonic acid (inhibitor); 4-(2-Phenylacetamido)-3-chlorobenzenesulfonamide (inhibitor); Beta-naphthylboronic acid (inhibitor); 4-phenoxyphenylboronic acid (inhibitor); 4-(2-Pyridin-2-ylacetamido)benzenesulfonamide (inhibitor); 4-(2-Phenylacetamido)benzenesulfonamide (inhibitor); 4-(2-Phenylacetamido)-3-fluorobenzenesulfonamide (inhibitor); 4-nitrophenyl phosphate (inhibitor); 4-[2-(2-Thienyl)acetamido]benzenesulfonamide (inhibitor); Benzothiazole-2-sulfonic acid amide (inhibitor); 4-bromophenylboronic acid (inhibitor); 4-(2-Phenylacetamido)-3-bromobenzenesulfonamide (inhibitor); 4-CYANOPHENOL (inhibitor); 3-bromophenyl-difluoromethanesulfonamide (inhibitor); (2-bromophenyl)difluoromethanesulfonamide (inhibitor); N-[5-(methylthio)-1,3,4-thiadiazol-2-yl]sulfamide (inhibitor); 7-phenethoxy-2H-chromen-2-one (inhibitor); ETHOXYCOUMARIN (inhibitor); 4-methylphenyl-difluoromethanesulfonamide (inhibitor); N-(5-phenyl-1,3,4-thiadiazol-2-yl)sulfamide (inhibitor); CATECHOL (inhibitor); PHENYLMETHANESULFONAMIDE (inhibitor); Biphenyl-4-ylboronic acid (inhibitor); 1-(3,4-dichlorophenyl)-3-hydroxyurea (inhibitor); 4-methoxyphenylboronic acid (inhibitor); N-[5-(ethylthio)-1,3,4-thiadiazol-2-yl]sulfamide (inhibitor); 4-nitrophenyl-difluoromethanesulfonamide (inhibitor); (4-bromophenyl)difluoromethanesulfonamide (inhibitor); N-(5-ethyl-1,3,4-thiadiazol-2-yl)sulfamide (inhibitor); N-(5-tert-butyl-1,3,4-thiadiazol-2-yl)sulfamide (inhibitor); PHENYLDIFLUOROMETHANESULFONAMIDE (inhibitor); 4-azidobenzenesulfonamide (inhibitor); 7-(benzyloxy)-2H-chromen-2-one (inhibitor); RESORCINOL (inhibitor); SULFAMATE (inhibitor); 8-methoxy-2-oxo-2H-chromene-3-carboxylic acid (inhibitor); N1-(2-aminoethyl)ethane-1,2-diamine (inhibitor); SACCHARIN (inhibitor); 2-Amino-indan-5-sulfonic acid (inhibitor); 2-hydrazinylbenzenesulfonamide (inhibitor); 2,3-dihydro-1H-indene-5-sulfonamide (inhibitor)
Investigative: 7-butoxy-2H-chromen-2-one (inhibitor); 7-propoxy-2H-chromen-2-one (inhibitor); 7-methoxy-2-oxo-2H-chromene-4-carboxylic acid (inhibitor); 4-(2-aminopyrimidin-4-ylamino)benzenesulfonamide (inhibitor); 4-amino-N-(4-sulfamoylbenzyl)benzenesulfonamide (inhibitor); 4-amino-6-chlorobenzene-1,3-disulfonamide (inhibitor); P-toluenesulfonamide (inhibitor); 6-methoxy-2-oxo-2H-chromene-3-carboxylic acid (inhibitor); 4-(2-Hydroxy-ethyl)-benzenesulfonamide (inhibitor); Ethyl 7-methoxy-2-oxo-2H-chromene-3-carboxylate (inhibitor); PARAOXON (inhibitor); 2-oxo-2H-thiochromene-3-carboxylic acid (inhibitor); Phenyl Boronic acid (inhibitor); 2-oxo-2H-chromene-3-carboxylic acid (inhibitor); 3-Amino-benzenesulfonamide (inhibitor); 2-Amino-benzenesulfonamide (inhibitor); N1-(naphthalen-1-yl)ethane-1,2-diamine (inhibitor); 4-(2-AMINOETHYL)BENZENESULFONAMIDE (inhibitor); 4-(hydroxymethyl)benzenesulfonamide (inhibitor); Hexane-1,6-diamine (inhibitor); Carzenide (inhibitor); 6-methyl-2-oxo-2H-chromene-3-carboxylic acid (inhibitor); 6-(hydroxymethyl)-2H-chromen-2-one (inhibitor); 6-Hydroxy-benzothiazole-2-sulfonic acid amide (inhibitor); HERNIARIN (inhibitor); Decane-1,10-diyl disulfamate (inhibitor); 4-Amino-3-iodo-benzenesulfonamide (inhibitor); Pentane-1,5-diamine (inhibitor); COUMARIN (inhibitor); 4-Amino-3-fluoro-benzenesulfonamide (inhibitor); Octyl sulfamate (inhibitor); Decyl sulfamate (inhibitor); P-Coumaric Acid (inhibitor); Octane-1,8-diyl disulfamate (inhibitor); BENZOLAMIDE (inhibitor); 2,4-Disulfamyltrifluoromethylaniline (inhibitor); 6-(aminomethyl)-2H-chromen-2-one (inhibitor); 4-Hydrazino-benzenesulfonamide (inhibitor); 4-Amino-3-bromo-benzenesulfonamide (inhibitor); Syringic Acid (inhibitor); CL-5343 (inhibitor); 4-Amino-3-chloro-benzenesulfonamide (inhibitor); CATECHIN (inhibitor); GALLICACID (inhibitor); 2-Sulfhydryl-Ethanol (inhibitor); ELLAGIC ACID (inhibitor)

Synonyms: Carbonate dehydratase
Target: Carbonic anhydrase (CA)
